Term: tissues, cell types and enzyme sources (part 2 of 4)
Species: Homo sapiens
Database: TISSUES (Jensen lab), knowledge channel; confidence from 1 to 5
Description: A structured controlled vocabulary for the source of an enzyme. It comprises terms of tissues, cell lines, cell types and cell cultures from uni- and multicellular organisms.
Identifier: BTO:0000000
Child terms with annotated genes: animal (15956); organism form (3928)
Aspect: BrendaTissueOBO

Genes annotated directly: confidence 4, UniProtKB-RC, continued:
ZNF554, TJP3, TNFSF13, CCDC51, RBMXL3, TOMM22, AIFM2, FCER2, IL13, MEIS3, NADK2, VTN, KPNA5, IRF9, AKAP10, RNF182, UBXN2A, SELENOI, KLK15, FZD6, PHYHIP, PGA3, LYRM7, ELP1, ZNF202,
MAGEE1, FBXW7, TXNDC16, FAIM2, ZNF138, AP1B1, GZMM, ABCC8, FBP1, ZNF575, ZNF740, NPR2, RAVER1, FSAF1, POLE3, UCN2, FOS, ZNF117, SLU7, ABCD3, TNR, TTC1, MNT, AQP12A, GTF2IRD2B,
ADAM17, EDN2, C2orf42, KHDC1, MAN2C1, PPY, USP44, MYO15B, CHST4, SPON2, RPL22L1, MARVELD2, RP2, FTMT, DEFB132, HDAC8, FRMD1, ITPKB, LIPJ, DSG2, PNP, HSFY2, ZNF736, GIPR, CMTM7,
IREB2, AKIRIN1, TMEM215, PYCR2, TRAF5, ABHD14B, PABPC5, MCUR1, ASIC2, ARRB1, KAZALD1, GIPC2, OFD1, SREK1, CDH11, CDC42, SLC36A3, SEMA3D, VWC2L, PPEF2, MTHFSD, RNF2, FGF9, MITF, CCDC78,
HNRNPF, TSPAN2, LGI2, NEK10, RAMP1, COG1, VPS4B, ODR4, SHISAL1, GCHFR, FOXK1, PDLIM3, SLC71A1, TVP23C, RELA, RIOK2, NUP210L, SPHK1, ATP5MJ, EIF2B5, B4DF76_HUMAN, CGA, MCTP2, GPSM1, CCSER2,
CCR2, EZH2, CLK4, CNEP1R1, HSD17B14, DEFB121, NUBPL, FCN3, SST, TRIML2, PHLDA1, IL10, TMEM41B, AGXT, NALCN, CD164, GINS1, ESX1, PDZD11, PPP2CB, EXO1, RAB31, LRRN4, CFLAR, RPS6KA4,
PTCHD4, TAX1BP3, STAB2, YY1AP1, DYSF, LYRM2, TMEM65, THY1, ULK2, DNAAF3, AKT3, KRTAP5-7, SUCLG1, APOLD1, TJP1, NHERF2, VAMP2, EVI2B, MAPK8, ZNF624, SLC22A23, RHPN2, DUSP14, KCNG1, AFTPH,
SLC60A1, CENPV, DARS2, MMRN2, MICOS10, FBH1, SPINT3, HSD3B2, PTGER2, SELPLG, TRAF4, FOXP1, MLIP, GNMT, THYN1, CXCL17, MRPL1, CSK, ARHGAP15, HM13, GOLGA7B, TIGD6, DNAJB12, HDDC2, PARPBP,
SLC35D4, R3HDM2, PAXIP1, SLC7A8, GAL3ST3, ZMYM4, UPK3BL1, GK, HSPB1, TMEM87A, CPLX1, ANKRD2, KRT19, B2R5R8_HUMAN, ZNF212, DNMT1, PPP2R2A, DSTN, CYC1, MED17, TRAPPC4, AHSP, GLUD2, SPAG9, MFSD12,
TBCC, TDRP, TMEM35A, RNF44, TIMM44, HTR1B, KRTAP13-2, WIPI2, NUCB2, SMARCA1, R3HCC1, URB1, FGF3, ATF7IP2, MRPL12, SHROOM3, AMOTL1, CHMP5, VPS25, TSGA10, HEATR5B, CHD6, PM20D1, PGLYRP1, CX3CR1,
ADAM20, SORD, NCAPH, GDE1, JAM3, CAAP1, OSBPL8, CRLF1, A4GNT, UTP14C, BOP1, KCNMB1, EEF1AKMT2, OTOR, PKN1, PELO, GATA1, KIF20B, SYPL2, UTP15, AZIN2, ZDHHC12, MARCHF5, RCC1, CSRP1,
CORO2B, SRSF4, PCDHA2, ODAD1, ATP6V1C1, RPL37A, ZNF331, HHIPL1, DEPDC7, PATJ, ARFIP2, MREG, CETN1, ATP11C, POFUT3, KCNIP3, TRMT61B, C1orf52, IRX3, OR5A1, THOC6, TCTA, PDE4B, DUS2, GHSR,
RAMP2, CLCN5, KLHL31, EEF1A2, CCRL2, CEP44, NKRF, HLA-A, SLC25A10, DYNLRB1, SCP2, RPAIN, ANKRD34A, ZNF830, NMI, DYNLT1, SLC9A3, PDHA2, NUP85, TLX3, SCAF4, AP2S1, SELP, OPN1LW, GABRA6,
PREX1, SH3TC2, UAP1L1, ST8SIA6, NOG, PGAP2, COL23A1, TAS2R31, UQCRFS1, KCNV2, BBX, CEBPA, BIRC2, IKZF5, PSIP1, SNX1, RAB3IP, CLCA2, LHFPL2, LTF, MAPK9, SERPINA9, RCN2, POFUT2, POLR2J2,
RPL27A, STK11IP, HACL1, ZMYND12, CBLN1, KCTD13, RPL13A, POTEI, HERC5, SH2D4A, ANKRD36C, RCSD1, GET4, SEC23B, MED24, SNX33, ATRIP, METTL23, COMMD9, SLX1B, DYNC2I1, H2BC8, GPX1, VNN1, PRAP1,
COL19A1, DEPDC1, KIF21A, RLIG1, SLC37A3, PAX9, VEZT, SPACA7, LRPAP1, SLC9A1, FST, LPIN1, GPBP1L1, SURF1, TCF7, ARSL, SLC16A3, SLF2, APOH, BANK1, ARLN, ENTPD2, ZNF256, NAV3, EIF3C,
LTN1, MED13, SLC4A9, PCNA, PGD, MTARC2, ERP27, HNRNPK, PSMF1, WIF1, SEPTIN12, FAM174C, GTF2F2, MAN1C1, SDC3, USP40, POT1, QARS, MKS1, ABCD2, SH3RF2, LAP3, SLC7A4, PGK1, IL17F,
MKRN3, FCRLA, MEF2C, MAPK8IP3, PLEKHF2, CDCA7L, GALNT9, TMEM203, ASCC1, ESRP1, PPP1R9A, TPRN, GAL, ZNF674, ZFR2, KCNT2, S100A6, TNFAIP2, FAM76A, NINL, UTP25, PRSS16, AQR, AVIL, RORB,
CCL22, SAXO1, GABRR2, KRTAP5-3, LGALS14, NFIC, ECRG4, PARD3B, LIPK, INTU, INPP5J, DCAF6, HIP1R, RAC3, VCL, DUSP13B, HSPB2-C11orf52, TMEM232, TYMP, LRP11, SLC30A7, EIF3D, GDAP1, NHLRC3, TATDN2,
SAXO6, FHIT, KERA, RMDN1, SLC22A9, WEE2, CDC6, OLIG1, BRME1, SYDE2, CDC25C, MED25, PPP1R12B, PITX3, KRTAP10-10, L3HYPDH, CLEC18B, CCDC184, OPALIN, MICU1, MAP7D3, SSX4B, HSPH1, P4HTM, BATF2,
SERPINB13, MERTK, TMEM209, PTPRN, CASP8, SULT1A4, ITGAL, PAPLN, BCCIP, DEAF1, STN1, TSHZ1, ACR, ZCCHC14, UBE2F, CBLC, SRBD1, TNFSF18, RIPK3, SLC3A1, TPP1, NOP58, SLC30A6, CHST15, SIX6,
TMEM126B, XG, RAB8B, RGPD1, SNRPE, C5AR1, NFKB1, KIAA1217, KRT84, DEFB107A, OLFML1, FGD2, FXR2, GLP2R, NTRK3, SMCO1, ZNF432, CPNE4, RFPL4B, CEP19, PIK3R2, NRARP, CAD, CHSY3, MCEE,
TBL1XR1, SNX29, TLR8, TBC1D31, VPS50, GRK5, CASP2, RBM15B, UFL1, ST3GAL6, LLGL2, SWI5, NAA25, TNFRSF9, SLC18A2, MYO7A, OGFR, MAP9, SLBP, H0YNI0_HUMAN, GFOD2, TPX2, ING5, CCL28, HMGCS2,
BSCL2, LDAF1, EEF2K, SCN4A, CELA3B, SLC12A7, CFAP43, CCNE2, AFG2B, ST3GAL1, SEPTIN3, MITD1, STMN3, LUC7L, HOXB2, ACP3, PPP1R14B, PAQR4, CEP104, TICAM2, LDB3, PRDX3, A8K0M9_HUMAN, CROCC, GNG13,
ST3GAL5, TMTC4, IL22RA1, SF3B1, PAK2, SYAP1, DZIP1, IGSF3, SLC25A26, VPS54, PAGR1, ADAR, KCNQ1, TNS1, PPM1H, NAV1, IL15, ZNF443, IFNA1, RNF139, RBP2, ZNF774, MACC1, FCGR1BP, C16orf78,
PNLDC1, CTU1, ZNF70, CD82, BCAS4, WASHC3, CLSTN1, FAM185A, MRPL28, ZNF646, IFNGR1, CXXC5, UBE2E1, FZD1, SNUPN, PRPF4, TERF1, OR51S1, ABRAXAS1, CSN3, ALG14, AIF1L, ANAPC16, SPTB, CACNA1C,
HAPLN1, AGFG1, DNPEP, PYHIN1, UGT2A1, B4GALT5, SLC25A16, STYX, TBXT, CAB39L, VWC2, SPATA31A7, KRTAP10-4, AP3S1, KDM2B, REXO2, KRTAP4-2, MAPK1, CSRP3, SLC27A2, POLE, MID1, MIEF2, KANK4, SFTPC,
UBXN4, DCUN1D3, ABCA4, A8K613_HUMAN, DIS3L, CARF, CLEC17A, SLC13A3, EGLN3, ADGRG6, PCDHGC5, SLC25A30, ENAH, RHOC, PRKACA, C5, LIAT1, RTN4IP1, HSPD1, PLXNB1, CPNE1, NPTN, WDR75, NHP2, BRMS1,
POLR3F, WFDC5, CPLX2, ZNF783, STRN4, KRTAP4-11, MSH2, PF4, SPATA33, STK31, DGKE, TMEM143, RBM42, FASTKD1, EPDR1, PATL1, DCAF15, STMN4, OR56A4, IL1R1, RPF1, SAMD4B, IL1B, NSMCE1, BACH2,
RSRC2, TMEM229B, GAST, SLC6A2, CPOX, SMC6, RFXANK, SPRR2D, MRPL55, CARD8, ASMTL, STARD4, ATP5MC3, CWC27, RETSAT, SIRAL1, IFNL2, MCM9, TLX1, EPS8, EPN2, ABCC1, KRTAP1-3, CRTAC1, ITPRIPL2,
NID2, ZFP36L2, PPM1E, TET1, RBBP4, MPP7, ATRX, CD86, CD300LF, PBX2, COG4, MYH2, MCTS1, ADGRB2, ZNF551, USP36, BCL6B, TMEM200A, PDGFD, HOXD9, SPOCK2, ABCA1, DNAJB9, NETO2, NDUFS4,
PRKAA2, TP53, UPK1A, CIRSR, HSCB, UGGT1, SLC16A9, EXOSC2, AGO3, TRIM9, TMEM151A, CCNI, MYCBP, DTNA, CDH5, ZNF765, OR6V1, UBE2Z, TINF2, PEX1, NHLH1, TREML2, EXD1, FSTL3, BCAR3,
UBXN11, E2F4, MIA3, MAP6D1, ARK2C, CNPY3, ZSCAN31, GATAD2B, MTNR1B, SMARCAD1, TMEM132A, EFL1, SLC35D1, SKAP2, NOC4L, ZNF564, UCMA, SLC22A1, EPN1, LORICRIN, AKR7A2, MED13L, METTL25, MYL10, FUNDC2,
DDX50, CD226, TMEM39A, SLC25A48, ALKBH7, CHAC1, CATIP, SLC5A10, H2AC16, PCNX4, ATP8B3, RPS6KL1, ATF7IP, NT5C1B, ZSWIM3, CACNA2D3, KRTAP1-5, CDC42EP4, USP42, GBX2, NCOA3, CYP2R1, FADD, GALC, EPHB4,
PAH, ZNF229, METTL18, RBMS3, SORCS1, THBD, AMIGO2, PIN4, NPC2, SOAT1, ME2, PCLAF, CHADL, LAMC3, BLOC1S6, PLEKHA4, RIOK3, ARL17A, LRP6, NMT1, ALG13, GPRASP2, FIP1L1, ADAMTSL5, TXK,
USP39, DPPA3, EIF5A2, DIABLO, SMARCAL1, COXFA4L3, PIK3R1, C10orf105, LSMEM1, TGM3, TGFBR2, HLA-DRB1, SPATA31A3, IL18R1, ZNF493, YBX1, ZNF507, S100A2, CPED1, FBXO3, MAP3K1, UGT1A10, SLC13A2, TUBB1, WNT3A,
NRK, C4A, MEGF6, ZNF518B, MRPS7, MPP1, TFRC, NIPSNAP3A, INO80E, KIAA1191, ELK4, TANC1, SCN2B, IFNAR1, KLHL41, PARP1, FAS, SYT5, IPPK, CHGA, H3BT92_HUMAN, TMTC1, RBM38, SLC15A2, HPDL,
DDX31, TLCD4, EML6, BTN1A1, TNFSF15, DHRS2, STIP1, GABRB2, PPP4C, ANKMY2, COL28A1, GRK4, HAND2, BRSK1, ZBED8L, ORMDL2, EFHB, USP34, TMC2, CCT3, TADA1, CCDC39, CNOT12, ADAT1, RAB3GAP1,
HNRNPH2, TP53BP1, TMEM67, MAPK6, IARS1, CXCL1, HOXD10, ARAP2, STXBP2, CAPG, RTTN, MCF2, MZT2B, ETAA1, GPR75, CELF3, STX6, VAX1, TERF2, ARHGAP26, CALCOCO2, CTAGE4, TMEM176A, MT-ND5, ARHGEF3,
DIMT1, LETM1, MRC1, RPS3A, NOL3, DHX34, PTK2, ATF2, TRIM28, SPARCL1, CPA6, PIK3C2A, SUDS3, ATP6V1B2, SLMAP, WWC2, TRDMT1, MFSD6L, WWC3, ETV5, GSDMD, KRT6A, A8K9N1_HUMAN, KCNJ3, IRF2,
SPTBN1, TXNL1, ABCB11, HACD4, CYB561, NOL8, STK38, DDX60, DCST2, EFEMP1, NANS, HNF1A, VANGL1, ZNF615, KCNJ8, PKNOX2, TIAM1, RACGAP1, GSTM4, TEX10, GPD1, SERPINA12, NRAS, FBXL16, ARHGDIB,
PHC2, SLC6A9, OGN, ZC3HAV1, PMM2, PIBF1, RNF220, KLC3, GJB2, ABCA8, ACTL8, RPS6KB2, CD180, CDH13, ACSS3, C1R, BRD3, CAMK2D, GRHL2, AKAP6, PHOSPHO1, TRAPPC12, ATG12, OR2L3, F2,
RBM24, LMCD1, EIF4ENIF1, C18orf32, AEBP1, DPYS, CTBP1, BCAS1, NUDT21, CBX8, SMARCE1, TESMIN, GSTCD, DSN1, DNASE2B, TSPAN4, TMEM267, PPP2R5D, B3GAT1, ADH7, ZNF334, C9IZ59_HUMAN, WDHD1, CLP1, LGI3,
YI025_HUMAN, TMEM52, ITCH, LGI4, BDNF, PSG8, LEO1, NKD2, KDM5D, SLC4A8, ADAMTS6, ARHGAP31, TYW5, CCKAR, COL4A1, NXPE4, PYM1, QTRT1, GNS, CHMP1B, PTPMT1, TUBA1A, USP30, HEPACAM2, DNAJC14,
ZMIZ2, ACTR3, AVPI1, SH2D3A, ERO1A, PPIH, VENTX, SDF2L1, SNRNP27, CTHRC1, DENND2D, RDH8, AVPR1A, TJAP1, PLA2G12A, GAS2L3, POU5F2, STEAP3, TMEM222, SCLT1, OR7C1, NIPSNAP2, CAV1, ADAM33, CCN2,
NAGK, NBPF15, ACAP2, CLMP, ALDOC, RNFT2, RHOF, GAS2L1, CBFA2T2, PLB1, LY6K, MTSS2, GORASP2, SLC4A11, DHX40, GNB1, GDF5, AJAP1, ACTR2, SLAMF7, ZDHHC3, KRTAP19-5, NAGS, LILRB3, ZDHHC16,
LGR5, ERLIN2, ATP8B4, FMN2, NPS, SLC47A1, PRR13, USP48, OSGEPL1, PTGES2, INPP4A, MT1E, EXOC3, TFAP2C, KRIT1, CHUK, NPSR1, CFI, TIMM10, BCL7C, CLDN5, MRPL40, ARSB, ANKRA2, ADAP2,
ATF3, CSTF2, BAP1, TCIM, FOXRED2, ANAPC2, CLEC12B, SOCS2, MYORG, DNLZ, NACA, MS4A8, DDX3Y, TNIP2, ZNF10, CYB5R4, SLC38A9, IFT70B, SAE1, SLC26A5, RNF26, PPP1CA, DEFB128, PEAR1, PNRC1,
ZNF568, PAFAH2, MMP19, L3MBTL4, KIF2B, LSM14B, PRG2, TMEM150A, PRPF18, NUP160, DNAJA1, HEMK1, FAM131A, CRIM1, HEXA, CYP51A1, IL17RE, SNRNP40, OGDH, SRP68, THOC1, GPAM, FOLR2, MUC21, DCX,
GPKOW, DDHD1, KALRN, HEBP2, BLTP2, PSMC3IP, KLHL12, GPR35, SMIM2, SMARCD2, ANO4, LANCL3, TMEM175, ARRDC3, KAT8, PVALB, LHX8, NME9, APBA2, JPT2, ZBED2, FRMPD4, GPATCH2, GINS3, RERE,
ZC3H11A, IL4, IKZF3, CTNNBIP1, IL6ST, SIGLEC8, H3C1, GPRASP1, HBM, BMP2K, PABPC4, ZNF296, GALNT1, ISG15, SLC24A3, TNFSF10, BCAP31, POMP, ZBTB6, BTG4, KTI12, PEX10, PHF2, D2HGDH, NCBP1,
URB2, CDKN2AIP, KARS1, IRF2BP1, GDI2, VN1R1, NPY5R, CWF19L2, IFIT1, DNTTIP1, VTI1B, NPAS1, CNOT10, PTPN1, KLRF1, POLR2J3, SOHLH1, SPHK2, RTP1, CFAP53, C14orf93, CASS4, MRPL13, NSUN2, NANOGNB,
WDR55, COX7C, CC2D2A, STX17, PXDNL, TOP3B, ALKBH6, LRMDA, CSF2, FAM241B, H3BMM0_HUMAN, ZBTB21, GTSE1, BEX2, LGR6, WTAP, UGT8, EXOSC3, ZNF394, DNAJB1, SLC43A1, ANK1, LYPD4, CCL14, UGGT2,
PHF10, APOC2, FSTL5, ANLN, NOSIP, KIF21B, ACAP3, TPGS2, ADORA1, KCNV1, VSIG10, NUP35, SPR, BLMH, MAGI1, GJA5, DNA2, RPUSD4, LDHC, RAX2, C4orf46, S100A14, NKAIN3, ITFG2, PKIA,
WNK3, NOP9, ABR, LGALS13, SLC26A9, H2BC11, ASB17, GOT2, TEKT2, APOB, NUBP2, CHPT1, GRAMD1B, KCTD4, ZNF283, TRMT112, MARVELD3, PTP4A1, DUSP15, MGST2, CDC50A, ZFAND1, SAMD9, CA3, NIPAL4,
RBM11, GABRE, GFRA3, HASPIN, BMI1, TRPV1, RPS27, OXNAD1, FANCE, VAPB, GLMN, SULT1A2, PSMC4, C1QL4, RNF157, ZFAND5, USHBP1, WDR33, HPX, DNAJC1, MEIS2, CGRRF1, GUCY1A1, PPP3CC, FLT3,
CREB3L2, CHORDC1, C2CD4A, TSLIG3C, RTN3, EIF2AK3, MAP2K5, RPSA, ACTC1, SLC6A11, PCDHGB2, ENTPD4, CRYBG1, RPL34, MRPL24, MEOX1, TBATA, HSPA13, PPP4R3B, MNMIP1, ZDHHC9, FASTK, MPI, CD93, PALS1,
RBX1, ACAA1, CHP2, EFTUD2, SIGLEC6, VPS53, CFAP65, FAM174B, MRPS11, CAPNS1, H3C4, MRPL27, PSMD4, FPR1, ZBTB46, MUC4, LRRC40, ZNF273, PRNP, ZNF362, ZNF155, UVRAG, SMAP2, SPIN3, RYK,
NYX, ATXN2, KNTC1, ZFP36, MYRFL, KDM6B, PLCXD3, ORMDL3, MPV17, DNAH9, C11orf52, HRH1, PCDH19, EIF3I, RAB37, CD36, TTLL3, DDX17, PTPN22, VASN, NCF2, HMGCR, NRROS, PRDX4, DMRTC2,
COL20A1, CDS2, ZMAT2, PHYH, TSPAN8, PCDHA6, CHRNG, CFHR5, ADGRL2, BEX3, TBX21, SOX5, PGBD1, ACOT2, TBX22, REXO1, ARRDC1, NRCAM, PC, TMPRSS4, WWTR1, CLPTM1L, LPL, GLDC, ANXA13,
PIGW, CNN1, FMNL2, LURAP1, TNFSF11, PRRG4, STK17B, LHFPL6, AGPAT3, SPAG17, EXOG, SPTA1, SPRY4, KLK3, GPR21, OR10J1, AMFR, CXCL12, CDC7, TM2D2, FXYD5, MYO3A, SERPINB2, SPEN, WNT16,
ULBP3, LMF1, GREB1L, SH3YL1, SPACA4, SSBP3-AS1, MSH4, ATP13A4, KCNIP1, ZNFX1, Q96MC4_HUMAN, REXO4, PUS3, OTOS, UBR3, RBL2, KRT18, TIGD3, MYO18A, ERI3, PDIA5, LONP2, PRMT2, CYB5A, PRR4,
PEA15, STAC3, MTMR3, TPTE2, KIF2C, IL15RA, MAN2A2, PSMD1, FUOM, EIF4G1, HPRT1, GPATCH3, PDE6A, POLR2K, SERP2, IL32, DRD3, NOTCH4, EVI2A, KDM4B, LRP2BP, SLC25A35, UNC79, NMRK1, SPDYE1,
EEPD1, CNIH4, DLL3, ADAMTS12, REP15, SPEG, RBKS, ASPNAT, ANXA11, FOSL1, FOXP4, SRPK2, DLGAP3, SPACA3, PCSK1, ZBTB40, H0YN99_HUMAN, SNX16, SLC35A2, DENND5A, AP5Z1, CATSPERZ, PTPRZ1, POLR1A, LRRC57,
HLA-G, CCNJL, ARG1, MTCL1, NIPA2, GSTA4, PEPD, DBNDD1, LIPA, FUNDC1, LTBP3, ALDH3A2, SG223_HUMAN, KRTAP10-7, EFNB1, AGTRAP, ZBED8, MINAR1, LINC02912, SCARA5, GOLGA8B, PNPO, PTMA, G3BP1, SPRR2A,
RBM43, FUT6, KRR1, PROCA1, EIF3E, SEMA6A, DNAJB7, VANGL2, MRPS24, PKD2L2, PMM1, C16orf46, PTPN9, CAMK1D, WDR43, UQCR11, PLCB2, FOXQ1, SFTPA1, CAND1, SNTA1, ADCY4, UBR2, ARPC1B, OR51G1,
HFM1, AGK, ANPEP, RGPD2, ZNF782, CBLN4, ACTA1, MKKS, RNF11, NSA2, FAM107A, GLTP, WDR74, TAMALIN, H2AC8, UBA2, CARTPT, SYT13, SP6, ZNF770, RIMS3, LTB, ZNF786, ARHGEF28, NREP,
EPB41L3, ALKBH2, SLC22A15, SERHL2, PCGF5, LIN9, SLC25A22, MED4, MOB1B, MUC20, HES1, P3H3, KRT76, RBBP9, MADD, ALG12, HCAR1, CCDC110, JSRP1, MRPL11, HHLA2, CBX3, SLC1A7, ENPP2, KHDRBS3,
CD1E, PRMT5, ROR2, PHLPP2, KCNC4, FLG2, RSPO1, GHRL, COX7A2, KCNJ4, APLF, PCNX2, DOK3, MICAL2, GPCPD1, ZNF721, MAP3K11, ST14, GRB10, GARS1, CNTNAP5, IDI1, E9PME4_HUMAN, CCDC80, MICALL1,
GCC2, RABL2B, CXCL3, TFDP1, SOD2, KCTD21, LZTFL1, TRIM52, HECTD1, MMP28, P2RY8, RAB22A, COL9A1, MAGEA1, SLC22A3, ATP5F1E, ADAM9, NT5C3A, RPL4, SGTA, MYCL, COQ10B, SERINC1, HSD17B10, H4C9,
SLC39A12, DTX3, EIF1AX, COLGALT1, WFDC2, ADRA1A, CLVS2, USP19, ZMYND11, B2RA73_HUMAN, SNW1, PGM2L1, ZNF511, ITGA7, BOLA3, PPIL6, SLFN11, GNRH1, ARF4, DLX3, ADPGK, MYBPC1, CLINT1, KRT71, ZBED5,
ABHD13, GTF2H5, CSH2, PRKG1, TSLP, ALDH8A1, ALOX5AP, GSPT2, MATK, THEMIS, PCSK1N, EIF2S2, ATP2B4, NOP16, ADAMTS13, CYB561A3, CLK3, TMC1, DHX36, GMNN, CSMD1, NEFM, ZBTB16, PPP1R12C, SPAST,
HDAC10, ESAM, PSMA1, CCAR2, TANGO6, LTA4H, SIRT5, MAB21L2, CCPG1, ATP8B2, FSTL4, ALG1, MAML3, FDX2, LCAT, GNG3, SPNS1, CFAP91, NPAS2, GNA13, EDN3, PIGO, ZNF468, TRABD2A, TGM1,
RBM7, NPR3, RASA3, ZBTB24, CEP57, DENND1A, C3, MAP3K7, NRSN2, MSN, IFT20, TUBB2A, HS3ST2, TMEM87B, ACADM, DEFA5, RALGPS1, MC4R, TGM5, KLHDC2, ARCN1, SLC35E4, ARHGEF18, ZNF875, ATP9A,
TMEM94, SERF2, ZNF225, CHD5, DNAJC21, SLCO1B3, RHOG, SFT2D2, INF2, ATP10B, SLC26A10P, FRYL, ZNF423, NAGPA, FAHD2A, MST1R, ZNG1A, CNTN5, SRPK1, PTGR2, FADS3, ZCCHC24, CACNA1I, ADGRF4, FER,
ATP5PF, PNMA1, MMP7, PROX1, PEX3, ACBD3, MIER2, ZNF407, ATG16L2, KRTCAP2, DDB2, ZDHHC13, REEP2, DIPK1B, TAFA3, RIMKLA, TLE3, KLF2, GPRC5A, ARFGAP3, ORAI2, DNAJC24, GPR137, GCNA, DRD4,
UPP2, SCCPDH, PTK7, MRPL46, CMTR1, FOSB, TGFBI, SLC2A6, SLC9A2, NDUFS1, SLC9D1, ASIC5, CLCN2, SPHAR, HS3ST5, CAPZA3, TRPC5, NR1D2, BMP1, SLURP1, EVL, ERAS, SMAD4, ZNF337, LCE6A,
TRPM4, NPPC, CNKSR3, CNNM2, PGLS, ADCY7, APP, EFCAB5, HOXA3, TMEM150C, CDC42SE1, RPS26, EVA1A, SGK3, CDH1, EMC9, EIF3A, TLR6, TECRL, TAF1B, SCAMP2, B9D2, CLCN3, CFAP47, ACOT4,
CMC4, PPP2R2C, GLYR1, DIP2B, MYBPC2, CCDC6, ZNF345, AGMAT, MRPS26, TUBB4A, SH3GL3, PRPF38A, SLC51A, TGOLN2, CARD9, CCL4L2, COMMD5, MCCC1, SOS1, GOLGA8F, SGSM3, HCK, PTS, TUBA3C, NLRC4,
SERPINF1, CEP20, CXCL8, ADGRA2, MINDY3, ARID5B, STK4, TSC1, UNC93A, ZNF536, AMH, CCNF, TMEM53, HLA-DRB5, SYT2, ZRANB1, BUB3, MED9, SPO11, TMEM248, ETV3, PPIL3, COMMD7, RIPPLY3, EIF5AL1,
NCAM1, DARS1, F9, PIGK, HAVCR2, GATA3, TAF3, CELF5, ZBTB45, GNAI1, NFIB, TRMT61A, PEAK3, KRTAP6-1, TRIM56, ARID3A, MAP3K5, SMG5, TMX3, MS4A6E, ZNG1B, FAM151A, PTPRB, ZRANB3, NDNF,
SLAMF8, NUDT12, SLC1A4, MEI1, JAKMIP2, F12, H2BC4, CNKSR2, SPHKAP, FEV, NTN5, HNRNPD, NRL, PDE6B, SULT4A1, TEKT1, MBNL1, UQCRQ, GDF3, LCE3D, PRSS12, SIRPG, FANCD2, RGS11, KCNE5,
MOB3B, LIN37, ATAD5, NIT1, CENPM, GABBR2, SEMA3C, SLC39A4, FANCG, KHDRBS1, GATM, CCNDBP1, FBXL7, CHPF2, ZFHX3, ZBTB34, PCDHA8, EXPH5, ALDH3B2, RAB11A, SLC8A2, RFX2, AMDHD2, CACFD1, NAT1,
CARD19, AAK1, CCNB3, METTL16, GDF11, APH1B, MRPL48, MRPL50, NR5A1, TRPC1, PON2, DNAI4, CD53, NIM1K, SMC2, CLEC11A, TOR4A, GGA2, CD160, GRIN3A, SPACDR, GGT2P, SLC4A3, CDK9, PGS1,
TMEM268, KCTD2, SMNDC1, CORO7-PAM16, MAP4K2, GHITM, ZNF439, SGK2, CYP4V2, BAD, FIG4, CLEC4D, ZFP42, KRTAP6-2, KDM8, RUNX1, ETFBKMT, PRLR, GCG, SLC25A3, GLIS2, PPM1N, SPI1, SLC60A2, RAB40B,
GRM5, USP13, IZUMO1, CLIC5, ZNF641, PI3, OLFML2A, OR5L2, SPTBN5, GREM1, CCDC66, MCEMP1, ADAMTS4, ZC3H7B, ZNF43, AMELY, VAMP7, NAIP, RHBG, SPATA31H1, OGDHL, LAMC2, WDR11, PLD2, HSPB9,
IL33R, QRFPR, KRABD5, LIG3, ZHX1, NAGLU, BMP8B, ATP2B2, UBAC2, TERF2IP, HIGD1A, MRPS9, ZWINT, BAIAP3, SLC4A1, FCER1G, LRRD1, UBE2W, CNNM4, BCL2, SPRR2B, NFAM1, RPL35A, CISH, RHBDL3,
KLKB1, AMELX, CERS2, SYBU, NXPH4, UCK1, MYPOP, TIGD4, CLEC4F, HAS2, FLACC1, BOLL, HECA, CYTH1, STXBP4, MDH1, H3C10, DISP3, KLHL10, LINC03122, MARCKSL1, TERB1, KDELR2, SLC67A1, ZNF19,
RPS3, MAB21L1, MRTFA, LCLAT1, SAT1, IGFN1, SULF1, TOB2, TRAM1L1, NUCKS1, PFDN2, IFI6, NLRP3, TRIM23, LRRC1, ADAP1, SMAGP, HAPLN2, MBD3, UGT2B7, ZC3H18, VDAC1, CLASP1, ATP13A2, MPHOSPH8,
CAPZB, THOC2, ZNF160, PARP3, CHST7, HEXB, ZNF589, LGSN, H4C4, PABPN1L, H4C15, PPP1R16B, ARMC5, ZNF14, ACIN1, VGLL1, KIF7, MOV10L1, TIMP3, LDOC1, PPP1R1C, SLC29A2, LYPD6, IL25, GPR183,
XPO7, ZFYVE9, ELF3, OMD, ORAI1, TTI2, TBC1D4, ST6GAL1, MYC, PRDX6, RBM44, DLC1, DCTN4, LRRC70, RPS27L, SIAH3, TNFRSF19, CSDC2, KDM4C, NES, B4DQ47_HUMAN, MMP16, HPS4, ZPR1, PRKG2,
TSPYL2, RPS12, MAP3K4, TMEM86B, TANGO2, NFIA, DLX5, STX7, COX11, TRMU, MAPK13, 61E3.4.4-001, PRELID3A, RBPJ, MPRIP, HBEGF, PRNT, CCDC90B, UBE2K, TYMS, SLC1A1, FAM131B, SCN1B, SCN11A, MMP8,
ATPAF2, PEX5L, CYP27B1, SLC30A4, CBLL2, MSMP, EXTL3, OSM, COQ8B, TMEM158, PGPEP1, RGR, SUPT5H, TMLHE, SLC25A38, TBC1D9, NPHP3, DYNC1LI2, CEP135, SEPTIN6, TSPYL1, RPRD1A, GPR39, SREBF1, ILRUN,
TMEM208, APLNR, SDR9C7, GNL3, DHX32, PTGER4, VCAN, SDHC, GPR34, CLRN3, STARD13, CDC73, BTN3A2, CGAS, GNAQ, A1CF, KBTBD8, KAZN, CD300A, FCN2, GATD1, NEDD1, RPLP1, SERPIND1, AAGAB,
EGR2, SRSF10, DHCR7, LTBP4, SYCE3, KHNYN, NDN, NOL11, DBN1, SCAMP4, METTL17, PTCHD3, STBD1, ULBP2, COLQ, CLIC3, ZNF862, CISD1, USB1, NFE2, RAB5B, MAGEA3, S100Z, RPL26L1, GGACT,
RCN1, GPR17, CLNK, FYN, MECR, EME2, SNCAIP, NSMF, TSC22D1, KCNH5, ATP6V1A, GIGYF1, CREB5, PPP5C, OR52I2, FBXO7, SLC12A3, HMGA2, RGS19, CKMT2, TMEM177, IL1RN, DSG1, ENPP3, MRGPRF,
GSX1, MOB1A, ZNF789, WDR5, STARD5, RCAN1, ADAT2, SLC23A3, BYSL, TNFAIP6, LRRN1, TAGAP, RNF223, USP10, HSF2, ACTR1B, SF3A1, HARS1, TXNDC9, PDE11A, LRFN4, SEC62, C3orf49, TAF10, GPNMB,
COA6, HUS1, LGALS3, PDIA2, KIAA1586, QPCT, IFI35, PIK3R5, OC90, PARVB, BIRC8, CES5A, CUL7, RNF121, TM4SF19, SEC61G, CDY1B, VPS35, TBC1D1, RPP25, TUBE1, KCNA6, SAMD8, FUT1, SASH3,
KCNMB4, ABCC10, PPM1L, PCDHA5, IFT54, RPL12, FDXR, ACMSD, FKRP, PTPRM, C1orf115, LAMTOR2, TTC9B, TKFC, ZNF239, IDI2, NANOG, ST6GALNAC2, BNIP2, RGCC, TMEM169, SLC7A2, EPO, TUBB3, FBXL6,
ZNF660, CPA4, SERTAD2, MACROD2, BRWD1, MAP1B, SCRIB, CD79A, COA8, DRP2, IFIH1, PRKD2, GASK1A, ELOA2, LHX1, SIGLEC5, CHRM1, NME5, TMEM131L, RESP18, TIMM13, CFAP46, HDLBP, DEFB125, STX18,
MYO9A, CALN1, ZNF844, GCLC, RAB10, CAPN15, BPIFB2, IPO11, JAK3, NADSYN1, SLC25A39, RAC1, CACTIN, TBC1D15, FERMT3, SSBP4, TCF15, GSK3A, GCN1, C11orf68, MMADHC, FAM3A, KREMEN2, GPR84, TRMT5,
LUZP4, TMX4, MT-CO2, GPAT3, TMEM8B, VGLL2, HOMER3, PTPRG, IKZF2, WWP2, GRIA3, HECW2, SIRPD, TK2, ZNF470, SERPINB7, LSM1, AFP, ZSWIM2, GRPR, TMEM38B, TMEM45A, SNX6, NELL1, DLST,
RFX7, ZBTB17, NUP210, HOMEZ, BPIFB6, TOMM7, SLC2A14, SLC34A1, RAB11B, CRB1, ABTB2, SNRPF, KIF4A, UBE2D4, PLCB3, DEFA4, ATP6AP1L, CRLF3, SLC43A3, SMC1A, SLC39A3, PNKD, MTMR4, CABP4, ZNF644,
PPP2CA, SLC35G1, PSMC6, ZBTB10, TRIM34, MUC5B, ALG5, HSFX2, SEPTIN8, HABP4, UBE2N, AFAP1, ZNF391, HDAC7, VOPP1, ITM2B, RCAN3, LRRC7, SLC7A10, OR52H1, ZNF224, RPS6KA1, CTDNEP1, MTFR1L, AJUBA,
MTDH, FAM110B, PBK, PNPT1, CUX2, ACTR5, GATD3, DOCK1, PDXP, DYNLL2, MEA1, C8A, EMC3, AP2B1, UCP3, STARD8, TNFRSF18, PLCE1, FXYD6, PLEKHG6, DDX52, RIC3, LRRC24, PNOC, CPB1,
ATM, RBFOX3, KLHL21, WDR48, DUSP1, YAP1, ZDHHC11, PLP2, PACS1, FAT1, COPS5, PWP2, BTBD2, VWA8, POLR1F, CYSLTR1, ATP6V0A2, NOX1, PELI3, GSC, MTSS1, PLEKHA8, HAP1, RASSF9, LRFN5,
MRI1, BCDIN3D, GABARAPL2, ATP6V1D, SLC4A4, FMO5, EIF2AK2, TSPAN16, ALPL, B3GNT6, B3GALT5, SLC7A6OS, MCF2L2, LRATD2, CRELD1, ZNF623, TLR4, TRIM38, ID2, TBC1D24, CMBL, CNTROB, TIMM10B, POLQ, KCNK7,
MC1R, FAM9C, RNF187, MPLKIP, TNFRSF10A, ZNF486, PLEKHH2, RPF2, RIMKLB, RASSF7, FBN2, ZNF705D, ZSCAN23, TM4SF5, ZMAT1, PIH1D2, AURKAIP1, GLA, ZSCAN1, AMBP, CATSPER3, LDLR, EXOC8, KCNE3, RBM4,
MTHFD1, ZFTRAF1, TMEM220, TOX3, ZC3H8, YES1, CCL15, GPR4, RUNX1T1, RLBP1, ZBTB7A, NBPF4, L1CAM, MTHFD2, NUCB1, PI4KA, VWA1, GADL1, PGM3, KRTAP12-1, GALNT12, NAA40, RNF207, RPIA, TMEM80,
SLIRP, SMPD4, OR2G3, KDM3A, EFHC2, PIK3C3, ATF1, TBCA, FAM120C, FKBP1B, KIAA2013, MAK, CSPG4, DNHD1, TMEM256, H2AZ1, SLITRK5, MSL3, ATAD2, ZFAND4, LCE2B, UTY, PJA1, PCDHB7, ZDHHC20,
CORO1A, LIN7C, POLE4, DRG2, ACSM5, TMEM31, ATP5PD, SOD3, MRPS16, HP, UBTD2, TPI1, RGSL1, ZNF696, GALK1, ZNF805, CTNND2, ZNF565, SPRED2, COPB1, KRTAP20-4, WDCP, GLP1R, ALKBH3, KIAA0319,
DEFB104B, TNFRSF4, ZSWIM5, ALYREF, TMCC1, RAI14, GPR143, MTA1, NSUN3, MAP4K4, MLYCD, CMTM3, PTGDR2, PECR, CD7, ZNF319, LARGE2, AASDH, ISL1, COL9A3, BHLHE40, LONRF2, PAXBP1, MTERF4, CDK5RAP3,
PDIA6, ADGRG4, DNASE1L2, GPT2, SF3B2, TIGD1, MSI1, KCNN3, EFNA1, PROCR, MAP1LC3B, PPOX, KCNE2, CEP170, SLC35A4, TCEANC, SPATA31F1, RPGR, PLA2G10, PITX2, F8, FOXF1, ZNF599, ZNF33B, ZNF600,
KIF18A, DISP1, NFAT5, CPA2, NLE1, IRGC, THRA, QTGAL, KCMF1, NCOR2, RAB20, SH2B3, VSIR, TRAPPC2B, SNTN, ZNF382, FCSK, C20orf141, THOP1, RGS16, NOP2, ALDH18A1, SERPINA7, TMEM120B, VCAM1,
TRPC7, SNX13, EMC6, MISO1, PPM1B, RAP1A, MACROH2A1, IARS2, SAR1A, EIF3H, OBSL1, GAS1, ZSCAN25, ZNF845, PPP3CB, KRTAP15-1, NLN, HPD, GNPTG, EFNA3, SH2D1B, SPINT1, RABIF, ZBTB43, PAQR8,
AR, NR4A3, AP1G1, DPY19L1, SRCAP, ATCAY, UGT1A9, PHOX2A, IVNS1ABP, RASAL1, SKP2, CCL11, CUEDC2, ZNF546, PCDHB11, ZNF418, RND3, CDO1, B4GALNT4, DND1, LCP1, SLC25A32, EXOSC9, SCO2, VPS18,
PPM1A, SRSF3, RAD51B, UBTF, RORC, NFATC2IP, SLC26A1, SLC32A1, CYBRD1, RNF213, DYNLL1, MGST3, SPSB4, GALNS, TCTN1, ATF6, LEF1, ARID1A, STAM2, C5orf46, ZNF329, SVEP1, GNPTAB, CHCHD7, CD248,
CRABP1, ENTPD8, SPATA13, AGR2, IGF2BP2, LRIG2, PPP1R3E, CD74, AMD1, CCNT2, CENPE, ANKRD49, HLF, RAB17, CTDSPL2, SNTG2, PTCD3, TBC1D9B, FABP2, SYN1, RETREG3, SIMC1, DIPK2B, BNIP1, SLC25A36,
ADGRE1, SP7, UPB1, DCBLD1, AXIN1, FITM1, GC, IDUA, ZNF169, GYPB, DPEP2, WDR7, TGFB2, MAP7D2, SCAF11, ESYT1, PIK3C2B, CCDC13, GK5, FMR1, REEP3, ZSCAN22, MMP23B, KNG1, AP4E1,
KRT8, USP20, SCNN1A, ZNF91, HCN4, WDR77, SUV39H1, ACOT8, UQCC6, OXER1, RBMXL2, KRTAP24-1, TOR1AIP1, PCDHGA6, GSTP1, WNT5B, GLRA3, TRAF2, EIF3K, ACKR1, SPRR3, ROM1, SUSD6, PCDHA13, P3H1,
S100A13, ZCCHC7, TMPRSS11F, ZNF577, ERBIN, GARIN3, ESCO1, CASP10, IL27RA, KLRC4, P2RY13, MTMR9, CXorf66, NT5C1A, DDIT4, PLA2R1, ASB9, MRPL52, MYRIP, E9PJC4_HUMAN, GLT8D1, CCL18, GLI3, SALL2, METTL6,
MASTL, EZHIP, CLECL1, KIAA1549, IFT172, SMPD3, WDR6, MRPL14, IFT46, MAP2K6, GSPT1, C1orf174, PDZK1IP1, SRPRA, SLC7A1, GLMP, LSAMP, MAPK12, HKDC1, SAFB2, NDRG3, HIGD1B, ANKRD10, DOCK5, MOCS2,
SH3GLB2, CCN1, MARCHF4, GJB1, REPIN1, PMAIP1, PKN2, WWP1, ZNF724, MGAT2, RNF135, RIOK1, ZNF75D, TAS2R10, HDX, BSN, REG3G, PAN3, DEF8, IFNA13, ADRA1B, PIGR, SCAMP3, FUBP3, DMC1,
CHURC1-FNTB, ZNF616, TOP3A, ENSA, MXRA7, TMED10, DNAJC3, G6PD, DYRK1A, ASPDH, MMP13, PDZD7, S100A5, HRH2, CD276, ADRA1D, NEURL2, ACTRT2, KLHL34, CNN2, TNFAIP8, PAPPA-AS1, SCLY, KRTCAP3, ITPRIPL1,
H1-1, RTN1, SPEF1, RP9, RPL23, LTAP1, RADX, EZH1, HENMT1, RD3, TMED6, SMIM11, NEK3, GALE, TNIK, C3AR1, ARPC5, FLII, ACSS1, PLEKHA3, OR7A5, TSPYL4, RBMX2, MFAP1, PCP2,
TMSB15A, ARFGEF2, SCN3A, AANAT, GXYLT1, BTK, SIM2, TMEM126A, MIF, TPK1, TEX38, ADD1, ORM1, DCANP1, ARPC1A, ATP6V0D2, SLC46A3, BRAP, HTRA1, ITGB1, RAB14, EDA2R, PIGL, MYL7, PI4KB,
ZBTB47, PRX, BRWD3, C6ORF50, CSTPP1, NDUFB6, ABCF3, HPF1, RPS6KC1, CD200R1L, TMEM214, MTUS1, METTL2A, RAB15, TARBP2, ZNF549, ROPN1, A4GALT, KCNIP4, ARL8A, SREK1IP1, ZNF630, KCNJ5-AS1, PTPRN2, SOX10,
GORASP1, TIMCC, PHPT1, FDX1, SLC7A6, DAGLA, FOXA3, PPM1K, RSL1D1, CD247, LTB4R, NFATC3, RPE, KLK13, ANGPTL3, RPP38, ALDH4A1, NUDT16, BPIFB1, CYB5B, SHISA6, NCMAP, TIMM23, CPNE5, NEUROD2,
COPS2, DNAI2, UBLCP1, GMCL1, ZNF93, FRS3, SLC8A3, IMMP1L, GMDS, CEP72, FAM89B, HEXIM1, MFAP4, PELI2, PPIP5K2, CLCNKA, TFEB, PSME3IP1, OR2W3, PRKAR2A, ZNF705A, SIPA1L1, RELL2, PDC, CLSTN3,
ARHGAP10, ZNF711, PDE8B, MYBL2, PPA2, CASC3, PREX2, TRIP11, RNF141, USH1G, CCDC88A, TSEN15, AP1S1, SLC13A4, PACS2, KATNBL1, VWA2, KRTAP4-1, DEFA6, TMEM101, NEK11, CCKBR, GPN1, ZNF280C, HPS6,
CCL16, RNASE6, PLD6, STOML2, KIF1B, AQP2, RGS14, TREX1, TDRD5, FBXO2, CHD1L, TFB1M, GPSM3, PWWP2B, MYO6, VPS16, PHYHD1, ATOX1, NDUFS3, SIGLECL1, MAMDC4, DEK, GUF1, HDAC5, FLNB,
HSD11B1L, SLC3A2, LAMTOR5, TOR1B, SYNRG, RRAGC, OR2T2, CCL23, PPP1CC, DYNC2LI1, RRP1B, SAMD1, TSEN34, RNF175, SECISBP2L, WDTC1, KIDINS220, GP2, SLFN5, ZNF445, LAPTM4A, ALOX12, AKAP3, IER3, SNRPA,
NCF4, NAV2, COL1A2, CRTC3, FTCD, SIRPB1, NMRAL1, MAN1A1, SAP18, TRAF7, UGP2, SCN2A, TAGLN3, PTGDR, KITLG, AGTR2, SKIL, FBXO27, HMX1, PPBP, NMU, STX4, CYB5R2, CILP, ZNHIT2,
SLIT1, PLXNC1, BOLA2, RGS10, VARS2, LANCL1, GTPBP2, TRAPPC3, PPP1R35, GARIN4, IER3IP1, KRT24, GANAB, FASTKD4, CNTLN, ASPA, TMEM69, TRHDE, MSC, MAP3K8, KRT222, KLHL1, KIR3DX1, ITGB8, TRIM66,
CAPN13, STAP2, CHRM5, CTSH, KYAT1, LRRC37A, SNX18, SHROOM4, SLC22A12, TRANK1, SMIM19, MRAP, MIOS, ITLN2, S100A10, GDI1, HIRA, ERLIN1, PKP1, TTLL9, CD2, ANKH, CD72, MRPL2, NME2,
SETD6, SLC25A6, PPP1R3G, BFSP2, E2F7, JHY, SLC5A3, TTPA, NTAN1, DUSP19, APOBEC3C, GPM6B, MAF, CHRNB1, PPIG, KCNA7, XK, NR1H3, AKAP17A, BCO2, OSER1, CDKL3, GPR158, CDC42EP2, CATSPER1,
CASR, SP8, NDUFS6, RBM34, CPXM2, FKBP5, DPP9, ZNF292, ATXN10, COL4A2, SRSF7, CRB3, RHEBL1, EXOC7, RNPEP, KCNC3, DPF2, PCDH11X, LMO3, RASD2, THUMPD3, BRDT, RBAK, PLA2G15, PITPNA,
ANXA2, PLAA, FOXO3, NEO1, VRK1, SI, NFKBIB, ERMN, PDE9A, OSTC, KRTAP5-6, RASGRP3, LMNTD2, CORT, ZNF502, XRCC2, DGAT2, SDHB, SH3BGRL3, FBXL12, HSFY1, PLEKHB1, SPRY1, KLF10, RDH14,
PCP4, BBOX1, KCNA1, LAX1, ZNF483, NANOS2, PDP1, NECTIN4, CD40LG, NACA2, GMFB, SASH1, OAS3, UBE2H, GAK, POLR3K, GDAP2, MRPL23, APOBEC1, PRMT2IP, GCNT3, DYNLT4, ZC3H13, ANOS1, ARL5B,
NPLOC4, NAPRT, GPLD1, SRGAP3, OPTC, CHCHD3, TVP23A, RNF144B, IFI44L, DAZ3, RASGEF1A, GSTM3, SLC13A1, ZNF473, MLF2, SUOX, RELN, PODXL2, ZHX2, PUM2, SPAG1, NXF1, STK10, HECTD4, NKG7,
NLRP4, ITGA11, IKBKG, GAL3ST4, CDA, CPVL, GPRC6A, CRP, KIR2DL3, CST7, ACOX1, SLC24A1, HACD3, SMG8, ZNF513, BLCAP, RFWD3, ABCA3, DKK2, GYG2, IMPG1, PNN, ATF5, ENPEP, CLEC4M,
C1orf159, ACAD11, CHRNA1, PRDX1, ZNF846, GSTT1, TUBGCP3, SLC25A28, AKT1S1, SSBP1, IL23R, CLRN1, PRR5L, ZNF142, INO80Cp, TSPAN33, EMC7, SLC25A1, MT3, NCAPD2, FBXO8, FZD10, PTAR1, LHX6, ASRGL1,
MUC2, OSBPL6, EFNA2, TAS2R43, TFF2, SNAP47, MYH15, ZNF610, HSD17B4, XCL2, LPP, KLHL5, LAMA5, NUDCD1, CA10, FOXA2, SLC39A11, TRIM21, HBG1, TIGAR, GIPC1, BCL2L2, KNL1, MOGAT2, ATPSCKMT,
NINJ2, AUH, SERPINB5, ZNF250, ZDHHC1, DLX6, ZNF280B, PRKAB1, DNAJA4, HOXC11, PCBD2, MRPS27, SLC34A2, DRC8, SMIM8, H2BC9, SMARCB1, CLN3, PIAS2, FCRL1, SMAD7, TMEM150B, SLC7A11, CHCHD4, MTF1,
EBNA1BP2, NLGN1, ENTPD3, SLC71A2, CYRIB, DDX6, MON1B, INPPL1, METTL25B, SLC2A1, PFKP, HAT1, ARIH2OS, BNIPL, PGBD5, TGFBRAP1, ETFB, NTRK2, PIK3CA, MED11, SHISA4, WBP1L, HCAR2, PSMC5, ADRB2,
AKNA, GRK2, NR2C2AP, RBM39, CNOT4, ETFDH, REV3L, ZNF692, RTP2, XPA, ZNF304, FTSJ3, ALX1, SPC24, SESN3, GNAZ, LYPD6B, GADD45B, HRNR, SAR1B, SMCO4, ATP11A, SEC11C, DRG1, TMEM151B,
TAS2R5, MAP2K2, MT1G, CDHR3, FNDC7, PURG, ABCA2, CLEC12A, UBR1, ARHGAP20, TRAPPC10, PUF60, MYH10, MFSD11, SLC10A2, ULBP1, MASP2, ECE2, FKBP9, RBM46, CLDN8, UACA, MFSD6, MED12, SEPTIN10,
PROM2, PDYN, CAV2, CAPN5, H0Y2Z6_HUMAN, TNFSF14, TMCO4, P14, ATMIN, BLK, RAPGEF6, HNRNPA3, PICK1, VWF, AKR1B15, NSDHL, ARMC12, BCL2L11, MTHFD2L, PRDM11, ZNF35, ALOX15, TYW3, MCPH1, PROK2,
MORN3, GTF2A2, SORL1, ZDHHC14, ZNF146, EPRS1, TMEM182, PHLPP1, RND2, CSTL1, SESTD1, PDLIM7, MAP3K3, METTL5, CFD, TRMT2B, TRPM8, TMEM132D, E7EVK2_HUMAN, FBXW2, MYO16, RPL10L, ANKDD1A, TAF7, PMP22,
TCN2, LYAR, NABP1, PXDN, KRTAP9-8, CASP5, SLC44A3, ADGRF3, HTATSF1, SPACA1, PHB1, SERBP1, PTPRT, ACTR1A, PGAM2, CLVS1, USP16, CCZ1B, SLC39A10, ILDR1, ARL6IP5, FGFR1, KLF15, IL36A, LHPP,
SLC9A9, SLC30A8, LY75, PDE1A, RAD51D, PID1, KMT2E, ANKRD50, MARF1, CKS2, CARS2, ELMO2, ICA1, SSR1, HSH2D, H4C3, CHIC1, ADGRG1, LPXN, CHIA, TMEM154, CERS4, CCNE1, CCL21, FEZ2,
HEPACAM, TSPAN14, PRRG1, NIPA1, KRT9, ANTXR2, RB1CC1, ANXA6, PGLYRP2, H2BC13, THRAP3, CAT, CHST14, ALS2CL, MS4A6A, SHARPIN, IMP3, ZNF107, RNF115, NME4, MLEC, CALM3, CTRC, C1QTNF6, CSKMT,
HDHD3, CETN2, RPL18A, TMEM71, HAND1, HSPB3, ARHGAP22, ZCCHC9, GLI1, ARHGAP18, DOP1B, ADAT3, SLC47A2, PCDHGA4, BTBD6, ATOH7, GJA3, ZNF701, LSM3, SND1, COX5B, RBP4, SETD3, PDZRN4, ISY1,
DAPP1, OSBPL1A, ASPHD1, ZEB1, ZNF804A, RPA1, SYT17, KIF3B, FAF2, CSRP2, DKK1, TRNT1, DEF6, PLAAT5, TPD52L2, FHIP1B, PCNX1, NRAP, RNF146, LRRC32, CCNB2, PRELP, MRPS5, PRMT6, WSCD2,
TDG, TMEM132C, TSSK1B, AKNAD1, EFHC1, CARHSP1, ZNF230, MAD2L1, GCFC2, HACL2, MAPK11, INSIG2, LRP5, MT-ATP8, PPIE, ABCG5, CHL1, TMEM78, PDILT, LYRM4, OR4C13, GGPS1, PLCH2, MDFI, DDX53,
RPTN, NIBAN2, ALDH1B1, RNF40, TSPEAR, SSTR2, VIP, TAS2R1, ERGIC1, UQCC2, FAM156A, CCNG1, GIMAP8, LRRC10, TMEM54, DDIT3, BMS1, PTPN12, CD81, ELK3, CYP3A4, TRAF3, ARHGEF37, NNMT, AMER3,
PCDHB3, PSORS1C2, MLNR, POLR2F, GRIK4, ZBTB39, SLC12A9, HMGN5, DNAJC5, NPY, ST6GALNAC6, RTP4, SLC39A14, C8B, GNL3L, SPATA18, TUBA8, PSMD9, ASGR2, RDX, EVC2, FGR, BPIFC, SLIT3, PTH2,
PHYKPL, RIPK1, CXCR4, EPHA2, GSDMA, TMEM38A, ZNF428, SMIM18, DEFB119, PRCD, TFCP2L1, SIRT6, NMS, UNC45A, RSPO2, POLR2L, ABHD5, ACER3, P3H2, SRP72, EPS15, XKR8, RPGRIP1L, COX7A1, DEFB124,
FAM114A1, SHOX2, MAN1B1, DNASE1L1, ASB6, PFN1, SIGLEC1, FGD1, SLC41A1, CPAMD8, SLC9C2, SGSH, KRT20, EEF1A1, RNF125, PIP5K1C, KRABD2, CCL19, MPZL2, SAP130, RPL14, R3HCC1L, LBX1, IGHMBP2, THAP8,
NME1, ACRV1, OGFOD3, CRACR2B, CAMSAP1, RGS12, MYO1F, CC2D1A, PLA2G6, SLC25A34, MYZAP, COL17A1, WIPI1, ETS1, ASCC2, APOL4, PHTF1, GPR171, DAW1, SLC35D3, ERP29, TRUB2, IGSF10, PIK3CD, CHRNE
